GO term: vacuolar membrane
Species: Gallus gallus
Database: Gene Ontology annotations
Description: The lipid bilayer surrounding the vacuole and separating its contents from the cytoplasm of the cell.
Identifier: GO:0005774
Parent terms: is a bounding membrane of organelle; part of vacuole
Child terms with annotated genes: autophagosome membrane (34); vacuolar proton-transporting V-type ATPase complex (20); PAS complex (3); Ragulator complex (3); lytic vacuole membrane (211); vacuolar HOPS complex (1)
Aspect: cellular component
Evidence codes: IBA biological aspect of ancestor; IEA electronic annotation

Genes annotated directly: located in, IEA (9):
- ABCC13 (ATP-binding cassette, sub-family C (CFTR/MRP), member 13)
- ATP6V0C (ATPase H+ transporting V0 subunit c)
- LOC100859230 (putative cation exchanger C521.04c-like)
- LOC421690 (vacuolar protein 8-like)
- MTMR2 (myotubularin related protein 2)
- SBF2 (SET binding factor 2)
- TMEM138 (transmembrane protein 138)
- VMP1 (vacuole membrane protein 1)
- VPS4A (vacuolar protein sorting 4 homolog A)

Genes annotated directly: is active in, IBA (5):
- SLC36A4 (solute carrier family 36 member 4)
- WDR24 (WD repeat domain 24)
- ABCB6 (ATP binding cassette subfamily B member 6)
- WDR59 (WD repeat domain 59)
- VPS41 (VPS41 subunit of HOPS complex)

Further genes annotated to more specific terms (240):
A0A8V0X9R3, A0A8V0YM68, A0A8V0ZT76, A0A8V0ZVA9, A0A8V1AFM6, ABCA2, ABCA5, ABCB9, ABCD4, ABHD6, ACP2, ANXA6, AP5M1, ARF1, ARF6, ARL8A, ARL8B, ARL8BL, ATG4B, ATG9A, ATP10B, ATP13A2, ATP1A1, ATP1B1, ATP6AP2,
ATP6V0A1, ATP6V0A2, ATP6V0A4, ATP6V0D1, ATP6V0D2, ATP6V1A, ATP6V1B2, ATP6V1C1, ATP6V1C2, ATP6V1D, ATP6V1E1, ATP6V1G1, ATP6V1G3, ATP6V1H, ATXN3, B2M, BLB1, BLB2, BORCS5, BORCS7, BORCS8, BRI3, CALCOCO2, CATSPER4, CCZ1,
CD63, CDIP1, CHMP1B, CHMP2A, CHMP2B, CHMP3, CHMP4C, CHMP5, CHMP7, CLCN3, CLCN4, CLCN7, CLN5, CTNS, CTSD, CUBN, CYB561A3, DEPDC5, DEPTOR, DMA, DMB1, DMB2, ENTPD4, FIG4, FLCN,
FNIP1, FNIP2, GAA, GABARAPL2, GLMP, GPR137B, GPR137C, GPR143, GPR155, HGSNAT, HPS4, HPS6, HSPA8, ITFG2, ITM2C, JMY, KICS2, KPTN, LAMP1, LAMP2, LAMP3, LAMP5, LAMTOR1, LAMTOR2, LAMTOR3,
LAMTOR5, LAPTM4A, LAPTM4B, LAPTM5, LITAF, LMBRD1, LOC107049673, LOC107050229, LOC107054634, LOC776719, LRRC8A, M6PR, MAP1LC3A, MAP1LC3B, MAPKAP1, MARCHF1, MARCHF2, MARCHF8, MCOLN1, MFSD1, MFSD8, MHCY2B1, MHCY2B2, MHCY2B7, MIOS,
MITF, MLST8, MPEG1, MTOR, MYO7A, NEU3, NPC1, NPRL3, OCA2, OSBPL10, OSBPL11, OSBPL9, P23068, P2RX4, PIKFYVE, PIP4P1, PLEKHM1, PLEKHM2, PPT1, PQLC2, PQLC2L, PRKD1, RAB12, RAB24, RAB30,
RAB39A, RAB39B, RAB7A, RB1CC1, RNASEK, RNF13, RNF152, RPTOR, RRAGD, RUBCNL, SAR1A, SAR1B, SCARB2, SEC13, SEH1L, SESN2, SIDT2, SLC11A1, SLC11A2, SLC15A4, SLC17A5, SLC17A9, SLC26A11, SLC29A3, SLC2A6,
SLC30A10, SLC30A2, SLC30A3, SLC30A4, SLC35F6, SLC37A3, SLC38A7, SLC38A9, SLC39A8, SLC45A1, SLC46A3, SLC48A1, SLC7A11, SNAP29, SORT1, SPAG9, SPPL2A, SPPL2C, STX17, SYT7, SZT2, TASL, TBC1D7, TCIRG1, TECPR1,
TEX264, TFEB, TLDC1, TM6SF1, TMBIM1, TMEM106B, TMEM165, TMEM173, TMEM175, TMEM192, TMEM199, TMEM45B, TMEM55A, TMEM59, TMEM63A, TMEM63B, TMEM63C, TMEM79, TMEM9, TPCN2, TRIM23, TRPM2, TSC2, TSPAN1, UBXN6,
ULK1, UVRAG, VAC14, VAMP7, VOPP1, VPS11, VPS13A, VPS16, VPS18, VPS33A, VPS33B, VTI1B, WDFY3, WDR81, YKT6
